Organism: Homo sapiens
Source: Rat Genome Database disease ontology annotations
Evidence codes: EXP inferred from experiment; IAGP association of genotype and phenotype

Genes annotated directly (1):
- DLX5 (distal-less homeobox 5): EXP from CTD; IAGP from ClinVar; IAGP from OMIM; 2 more

Disease: split hand-foot malformation 1 with sensorineural hearing loss
A split-hand/foot malformation characterized by split-hand/foot malformation and sensorineural hearing impairment that has material basis in homozygous mutation in the DLX5 gene on chromosome 7q21.
Identifier: DOID:0090024
Synonyms: congenital deafness and split hands and feet; congenital deafness with split hands and feet; SHFM1D; split-hand/foot malformation 1 with sensorineural hearing loss, autosomal recessive
Parent terms: is a autosomal recessive disease; is a split hand-foot malformation; is a sensorineural hearing loss; is a Congenital Foot Deformities; is a Congenital Hand Deformities
